Cell type: Misc_132, allen brain
Species: Homo sapiens
Database: Human Reference Atlas ASCT+B tables
Located in: cerebral cortex
Organ: allen brain
References: Siletti, Kimberly et al. 2022. "Transcriptomic diversity of cell types across the adult human brain." bioRxiv. https://doi.org/10.1101/2022.10.12.511898; https://doi.org/10.1101/2022.10.12.511898

Gene markers (3):
RORB, CD53, ETS1
